Organism: Homo sapiens
Source: Human Phenotype Ontology gene annotations

Genes with this phenotype in their diseases (3):
- RUNX2 (RUNX family transcription factor 2): metaphyseal dysplasia-maxillary hypoplasia-brachydacty syndrome (OMIM:156510)
- MATN3 (matrilin 3): Multiple epiphyseal dysplasia type 5 (ORPHA:93311, occasional)
- CCDC134 (coiled-coil domain containing 134): osteogenesis imperfecta, type XXII (OMIM:619795, 1/3)

Phenotype: Multiple small vertebral fractures
Identifier: HP:0005877
Parent terms: is a Abnormal vertebral morphology
